Set: MP:0008963 increased carbon dioxide production
Species: Mus musculus
Database: Enrichr library MGI Mammalian Phenotype 2017
Set type: genes associated with a phenotype

Genes (20):
Agpat2, Akap9, Akt1, Ccny, Fto, Gnas, Gpat3, Gpr50, Hba-a1, Hbb-b1, Hif1an, INS, Ncoa3, Nr2c2, Nsun2, Rad18, Samd4, Slc13a5, Slurp1, Timp3
